phytochelatin 2 import into vacuole
Candidozyma auris, Gene Ontology annotations

The directed movement of phytochelatin 2 (PC2) into the vacuole. Phytochelatin 2 is a glutathione-related peptide composed of (gamma-Glu-Cys)n-Gly where n=2, and where the Glu and Cys residues are linked through a gamma-carboxylamide bond.

Identifier: GO:0036246
Synonyms: PC2 import into vacuole
Parent terms: is a oligopeptide transmembrane transport; is a phytochelatin import into vacuole
Aspect: biological process
Evidence codes: IEA electronic annotation

Genes annotated directly (1):
- B9J08_002146: acts upstream of or within, IEA
